microRNA set: ACTA2
Species: Homo sapiens
Database: miEAA, NPInter mature

microRNAs (30):
hsa-miR-128-3p, hsa-miR-1303, hsa-miR-130a-3p, hsa-miR-132-3p, hsa-miR-181a-3p, hsa-miR-181b-5p, hsa-miR-181c-3p, hsa-miR-181d-5p, hsa-miR-206, hsa-miR-214-3p, hsa-miR-216a-3p, hsa-miR-2278, hsa-miR-27a-3p, hsa-miR-27b-3p, hsa-miR-3133, hsa-miR-3148, hsa-miR-3681-3p, hsa-miR-4262, hsa-miR-518d-3p, hsa-miR-518e-3p, hsa-miR-518f-3p, hsa-miR-519a-3p, hsa-miR-519b-3p, hsa-miR-519c-3p, hsa-miR-520c-3p,
hsa-miR-522-3p, hsa-miR-523-3p, hsa-miR-526a-5p, hsa-miR-761, hsa-miR-9-3p
